# STR SST-CHODL GABA, allen brain

Organism: Homo sapiens
Source: Human Reference Atlas ASCT+B tables
Organ: allen brain
References: https://doi.org/10.64898/2025.12.15.694523

Gene markers (1):
- NPY (neuropeptide Y)

Located in: striatum
